Transcription factor: SPI1 (Spi-1 proto-oncogene) (part 3 of 5)
Species: Homo sapiens
Database: TFLink, small- and large-scale evidence

Targets, continued:
MDM2, PICK1, MYO15A, MKNK1, POLR1D, ZFP62, PLEKHM2, ASRGL1, KCNH6, KIF5C, ZNF626, ENG, RTN4RL1, RIPK1, IER3IP1, IGF2BP1, UGT2B7, FANCB, PAPSS2, EZH1, DIDO1, SULT1C4, PKD1L2, MANBAL, PABPC4,
KIAA1217, IGLV3-1, SCFD1, LRRC71, VPS4A, CLASP1, CNTROB, ZNF92, CEBPB, MRPS18C, EI24, TPRG1, HAUS1, PTCH2, ARL5C, CGN, IGHV2-26, QTRT1, SGK2, YJU2B, ZNF445, TLCD4-RWDD3, POLA2, PPP2R2A, TCTA,
JPH1, DVL1, ZNF518B, PPP1R9B, IGLV11-55, NUDT1, CBY3, KIF1A, MCL1, UBR5, MYO1E, KIRREL2, ATP6V1C1, ZACN, ZNF121, TBC1D8B, WWC1, SLC6A2, CYBC1, MYO16, ARID5A, RRP7A, OR1D2, WSCD2, WNT3,
REELD1, NCEH1, DESI1, AIMP2, PPP1R17, RAB30, DCUN1D3, LCMT2, GPAA1, FBXL17, SLC10A5, MIOS, METTL26, MARCHF10, MTRNR2L8, NOVA1, CCT8, SLC9A7, ATG5, RBIS, C19orf33, DNASE1, NFE2, PATE3, BEST1,
U2AF2, HSPA13, ARHGAP42, TRPM6, SHQ1, ZFAND3, IARS2, SLX4IP, HOXC5, NUP160, SLC25A20, KLHL27, SH3BGRL2, VDAC2, ABRAXAS2, SMIM43, ZNRF2, OR51G1, SCYGR10, PAFAH1B1, NXPH3, SMCO1, TOGARAM2, RING1, KCTD20,
PIGC, ANKRD62, CT62, ITGB1, SPTY2D1, ZNF440, ABHD18, ASPSCR1, CDH13, APOE, ACY3, BTLA, TYMS, SRXN1, UBE2R2, PARM1, EIF4EBP1, SIGLEC5, MORN4, F2RL1, KLHDC3, WHRN, COPS2, SDHC, TASL,
OCRL, ZBTB5, WRAP53, DPAGT1, DCTN5, PLCB3, C1orf35, ZNF320, MAL, ZNF473, TTC16, YIPF4, SYK, EPPIN, C8orf88, THEMIS2, SOD1, TIMMDC1, USP27X, TRIM33, GATC, PTPRU, GTSF1L, CFAP91, CLEC2B,
PPP6R3, RENBP, EPCAM, RPL15, ANKS3, VPS51, LNP1, FOXA3, DNAJC27, IL23A, PPP1R26, MTFR1, UGT1A7, FGD6, EIF2B3, SNIP1, NOS3, RBM45, HK3, LSMEM1, KANTR, HLA-DRB5, RAX, SMYD5, SLC25A51,
CWC22, FBP1, FAM228A, RBM18, POLR2H, ERCC6L, MRPL58, CXCR3, SYNC, TAFA2, LYRM9, ELP3, SPRY4, PCNX1, HOXD13, ATG4C, NAALADL2, DNAJC16, HMGCL, VSIR, SLC30A4, LIPA, DCTN3, CDK14, ELMO2,
IFIT1, MRPL19, TMC6, ZNF727, GLRX2, IGBP1, TMEM108, AVPR2, TSLIG2, AKR1B15, MAGED2, CCNK, KRTAP10-11, LTB4R2, KRTAP4-2, ZBED8, TRIM62, C1orf232, REEP4, GGA3, CD109, KCNIP3, CTSB, YBX2, KDM1A,
DPP7, TMEM69, CD4, GNA15, FARSA, IMPA1, KCNQ4, TMEM131L, SPAAR, HS3ST1, CIMIP2C, GPAM, ZNF16, SNTG1, NDUFB10, DMRTA1, HSPA14, ATP5MC1, FABP6, DCAF4, WDR11, CCDC178, DNAJB4, RPS24, RBBP8,
PDE7A, TMEM176A, EIF2AK3, ATF1, CALCA, TOGARAM1, COMMD9, MTMR7, USP6NL, DERL3, RNF25, GYPA, MS4A12, WASL, KLF4, ASPHD1, GGT6, BBS7, HMCES, FCGR2B, ASCC1, ALG6, MAPK13, TBC1D2B, SFI1,
TRANK1, TST, DDR2, ZNF431, PLTP, COL4A1, PSPH, FNBP1, PBX3, MGAT4A, MAPK11, DIS3L2, WAS, GNG5, CLU, SNCA, PCBP2, STIMATE, GRK3, ZNF700, UBB, MRPS26, HDC, FSAF1, ASCC3,
ZNF213, RAB10, MEAF6, LRRC8A, PRR7, COPS4, SLC9A5, CDC7, DCT, DTD2, GRIN3A, KRTAP2-2, ZFYVE9, CALCRL, SLA, RNF169, KIAA2012, CD300E, DUSP15, SENP7, DIRAS1, ADGRD1, MAP2K1, BLOC1S3, IGSF9,
PHF14, WFDC11, PPP1R13B, FUT6, TOX2, DDX60, ALCAM, RFX3, VARS1, BBS9, NFU1, FIGNL2, NEK1, THEM4, PALB2, ACOT1, PSME1, TBC1D30, BDP1, H2AC12, MPND, RAB39A, ZMAT2, M1AP, FANCA,
GRAMD2A, CFAP77, CCDC78, ZFP37, TTC14, SLCO2B1, ADAM17, CFAP45, RADIL, SLC35G6, POLR1H, LAMTOR4, MATN3, REN, IGSF23, DYRK1A, KCNMA1, PF4V1, PRXL2A, ZKSCAN1, DICER1, ADGRG6, RHPN2, SCNN1B, ZNF792,
INTS11, AMHR2, RPRML, BICDL2, C11orf71, TTC39B, RBM42, ZC3H11A, C3, CPNE6, TBC1D7, C19orf48P, RPP40, FAM184B, MAPKAPK5, OR2B2, GTF2A1L, C7orf57, PHF13, PPARGC1B, KIR3DL3, LRP11, SEH1L, SLC19A2, LCN1,
LACC1, PCIF1, PRKAR1A, CFAP73, MRPL55, ERLIN1, ZNF639, USP43, TMEM185A, SLC2A8, RAB39B, C1orf105, PLXDC2, SMAD5, CABLES1, MDM4, FLVCR2, SPTBN2, NOX5, FNDC5, FBXO15, WNT2, HOXA7, PGCKA1, STRBP,
PDCD1LG2, CXCL3, MID1, UBALD2, PRIMA1, PABIR3, F5, RNF19B, ZC4H2, C20orf141, PTAR1, CGREF1, PHPT1, UPK2, MT-CO3, MRPL54, EPS8L3, COX7A1, ZNF526, CDH11, PLEKHG2, SSH2, TRIM52, MASTL, SPACA6,
WDR55, CCNE1, PTGER2, MTIF2, PGBD1, ARL14EPL, AASS, RC3H1, AHDC1, PTCD3, PROKR1, SIGMAR1, OR8G5, PAGR1, PCDH9, MRPS33, RPL28, ZCCHC17, TEK, NUP214, ASPHD2, NTN4, CREB3L1, TGFBI, TM4SF19,
UBE2I, MAP3K5, CAPN7, BCL6, CCDC107, ZNF391, PYGL, GFPT2, FHAD1, SCO2, SSMEM1, COX10, PELI2, FGD3, SPINK6, RNF151, IFT140, ERICH1, ITIH5, YPEL4, PGRMC2, TTC24, NMNAT2, ZNF875, UCP1,
SEPTIN10, ZP2, ESRP2, LRRC23, IL23R, STIP1, KCNN2, PBX2, KCNH8, KLC4, CCS, FAM20B, ACKR1, SEMA3E, UBQLN4, SENP8, CRYBG3, EXO1, TCEA1, MAST1, PIERCE1, AREL1, TPP1, LRRC17, CELA2B,
RGPD4, FTCDNL1, SLC14A2, VSIG2, TFE3, ASIC1, ANKIB1, MBOAT1, CYP2S1, ZNF580, MADCAM1, SEPHS2, CST6, LYPD6, MMP14, IL22, GDF7, CFAP95, SMIM35, GNG10, THSD8, SAMD9, PIH1D2, KLRC4-KLRK1, RPS7,
FHIP1A, USP7, EHMT2, PRKRA, FGFR1OP2, KXD1, METTL25, DRC4, SRRM1, CHST14, CFAP97, SCIN, GOLT1B, ZNF324, USF1, RALYL, SLC23A3, SMC4, PLCE1, TRIM50, VRTN, RTP4, DAB2IP, FUCA2, SPIN2B,
AKT3, TASOR, ZSWIM8, DPY30, FUT3, ZDHHC3, TYSND1, ASGR2, RHOT2, SPATA21, LAPTM4A, TTLL13, C8orf48, KLHL20, ROBO3, CCDC18, COMMD3-BMI1, CEMIP, PCBD2, VASH2, TM4SF18, VPS26B, EPHB1, TMC7, CCDC180,
POLR2J, ARL8B, BZW1, PPP1R3C, NEK5, TBC1D9B, SIM1, ZMYND10, RNF39, VNN1, SACK1G, PSKH1, RXYLT1, POLDIP2, SLC71A1, APOBEC4, PNMA8B, SREK1IP1, TMEM187, A2ML1, IFT43, FAM114A2, AMY2B, UBXN2B, MMD,
SNRK, ZNF782, DNAJA3, NSA2, SOWAHC, TRBV11-3, RUMY2, C1D, ANKRD34C, PXYLP1, TRAFD1, ADCY8, XRCC1, TRAJ5, GHDC, ZNF783, IGSF9B, KCNE3, HNRNPK, SLC39A3, C11orf65, ESYT2, EIF5, HAX1, SLC39A9,
ZNF232, RASL10B, CYP51A1, ARIH1, SLC67A1-AS, MAN1B1, SPINT2, ADAM19, CAPNS1, PIK3IP1, OLIG1, MRM1, P3H2, ABHD12, ANKRD42, RAB33B, ACSL3, PARP1, PPID, PYGO2, PPOX, IGFBP2, PICALM, PPP2R5C, CCL27,
MYG1, ARL5A, NUP133, BEND5, TEX261, KCNC4, DNAH1, CNDP2, DDOST, GPR6, MCF2L2, CYRIA, PLEKHM1, DLC1, MED15, SCN1B, HEXA, ZNF527, UFM1, CCDC181, ZNF836, DENND2C, GTF2IRD2B, DDIT4, TRBV2,
AFG3L2, RNF44, GOSR2, COL2A1, CACNG5, ADH4, CXXC4, CFLAR, GPR183, RPUSD3, C1orf162, ARC, UNC5CL, TOR1A, SNTB1, SLITRK5, LCA5, TNFAIP1, QSER1, APIP, SERPINB13, NCKAP1, SSTR2, METTL2A, TMEM106B,
ATP5F1D, SMCO2, H2BC1, CAPN2, ZBTB2, MAPKAPK2, OCA2, NDRG1, FZD7, NSG1, GH1, ABLIM1, SPATA17, ZNF133, SLC10A2, RBMXL3, DHX15, TAF4, OR5H2, ATF7-NPFF, TMEM240, IGHV1-18, PGAP4, RSPO1, MYRF,
SBF1, ENSA, USP30, HGS, CDK16, SSBP3, CRHR2, TRBV24-1, TNF, STAP2, DNAJC8, MTX1, RAB29, CDCP2, OR4F15, S100A7A, PPP2CA, ZHX2, HLA-DRA, MUC3A, RTN3, CCK, SRRD, BTBD9, COX17,
TTLL8, PPFIA4, EPC1, SPTSSB, TRAF6, ILF3, UQCRC1, TMEM179B, SMARCD1, PRRT2, VAMP2, TOP6BL, CCBE1, CCN2, CXCL12, TRAPPC13, JAGN1, OTX1, PFDN4, CYB5R3, C4orf46, EPRS1, CRYBB2, PYM1, CFAP65,
BROX, CTSE, NUTF2, TRRAP, ARHGEF4, PPP5C, OBSL1, DDHD2, TTPAL, BRK1, CD1D, P2RY6, EID1, RPS6KA3, PWWP2A, SESN1, RPL13, AGL, ZNF134, CEACAM21, CCPG1, PTK7, FCN1, FHL2, ZNF687,
GFI1B, PKM, TMEM256, HRH4, ZSCAN29, SERHL2, RAB14, ZNF326, TUBGCP2, UPRT, ZNF488, NCAM2, ERVK3-1, ADGRF4, CLSTN3, GINM1, PRDM10, IFI44, PIM2, IL2RA, REXO5, ATG16L2, MTNR1B, TBC1D17, FMNL2,
IGKV3D-20, SRGAP2C, CFH, SPRR2A, ANKRD66, SH3PXD2A, ZNF511-PRAP1, CTNND2, CREB1, RBM10, TM7SF3, MAPKAPK3, FBXO11, ESYT1, SHOC1, TAF7L, GTF2F1, ARHGAP21, INPP5K, RPTN, SEC23A, LIN28A, NCCRP1, CCL5, MPHOSPH6,
LONRF1, F2RL3, H2BC18, MACO1, GAB3, NANP, FAM110C, CLDN15, ZMYM5, IL10, IRX6, NARF, NKX2-3, ACLY, TMEM17, MX1, FKBP8, NINJ2, C9orf85, NDUFAF1, TRAV4, GSTZ1, TNFSF10, TPMT, AUP1,
MLNR, SLC33A2, RPL36A-HNRNPH2, TPM2, GLIPR2, ADAM9, NKD1, TSPAN12, CEP41, CDC25B, FLACC1, EID2, PLEC, GPHB5, SHCBP1, HNRNPA3, OAS2, ANKRD18B, THAP2, GRIA3, BYSL, USP53, C10orf55, EIF2B1, COLEC11,
SAFB2, C1QTNF3, MT1X, GLI2, GEMIN4, CREBZF, GPRC5A, RBBP7, IL38, CDKL1, ZC3H14, SS18L1, PEX5, UTP6, TACO1, WBP4, CFAP54, RPS26, OFD1, DHRS4, FBXL13, KCNK6, PVALEF, PROSER1, ABCF3,
PLGRKT, PDK1, MPRIP, PHTF1, AZU1, PDS5B, SHE, NT5DC4, TRAV26-2, PAX4, ASIC3, ING4, ANKRD11, TPSD1, SPAG5, FCMR, TGIF2, TMSB15A, IMPA2, VEZF1, EEF1AKMT4, PECAM1, MAP3K20, AJAP1, CYB5R1,
MRAP2, BLTP2, HSPA4L, COPS5, CC2D1A, CARD9, ZNF615, AWAT2, HHLA1, STXBP5L, PLK4, ADCY3, HS3ST3B1, SLC45A1, ZFHX2, ZNF485, OR6N1, CLDND1, MED6, NUCKS1, ZNF283, COL5A1, ZNF8, HIRA, ADAMTS3,
NLRC4, CEP104, ERCC3, SCAPER, NCF1, PTPRCAP, OR2L3, TMEM184B, KLF7, SPINK4, XKR4, MRPS22, SLC6A20, MGAT5B, SKOR1, TMEM243, PKP2, GPR39, DPH3, ATP13A2, MET, CHD8, ZDHHC13, CCT6B, FAM199X,
ZFPM1, ANGPT4, CD1A, FOLR1, ZNF215, SEMA3D, CCDC91, ZNF845, SCOC, AP4B1, CRISP3, TNFAIP3, SNX32, CCP110, LRRN4CL, MAT2A, POGLUT2, EBLN2, GPR155, TPRN, CRIPT, TBC1D8, EVA1B, LYZL2, ACBD3,
GPR55, ZFPM2, CFAP126, PARPBP, GNA12, EIF4A2, SUGP2, GP9, CLDN12, ZCWPW1, TRAPPC2, VCPIP1, ARTN, HNF1B, SEC22B, IFNL4, MRPL15, GSK3A, SOST, TOP3B, BIRC2, TMEM238, KRTAP9-8, MBD6, RASGRF1,
CPOX, LDHC, EIF2B4, LRRC73, CACNA1S, PKP3, NAT8, INSYN2B, TRIM31, CIDEB, ADORA3, DGLUCY, AP3M2, PLAC1, ABCC1, EFCAB14, SGTA, GSPT2, CALU, OR52N2, MINDY3, TTF2, AGT, RGS9, OR6C4,
GRIPAP1, FHIT, ZIK1, CMTM6, RIPPLY2, NOL10, KRTAP9-6, FRAS1, SLIT1, TSPAN4, KHDC4, ATP1A3, P2RX5, ETFBKMT, KHK, PGPEP1, SNAP29, CDC20B, C3orf80, TMTC2, RPS6KA2, MMS22L, CLC, NCMAP, B4GALNT4,
ECI1, TRBJ2-2, VPS29, MYL3, RNF26, TARDBP, SPTB, VPS50, MBD2, RPL26, PPM1M, RIOK3, TRIM34, TMEM258, ARMCX2, CBX2, HIVEP3, PID1, PIK3C2A, COG5, TSFM, VARS2, PRKRIP1, DRD1, IRF3,
CCDC116, PARD3B, HPCAL4, PPP3CB, DECR1, GAB2, EDN1, ACBD5, ABHD6, TMEM236, COPG1, TYW3, ZNHIT1, IWS1, TUBB3, ADGRB3, ABCA8, FASTKD2, ZNF765, ZFP69B, STYK1, CMTM1, SLC18A1, SLC9A8, DSP,
WASHC3, BARD1, RBBP8NL, SURF6, ELF3, ATP6V0A1, CHMP7, SHC3, CLN5, EIF2B2, ICAM2, KLHL6, CUX1, PDZD9, PTGDS, TMEM256-PLSCR3, ZNF596, ZNF112, NUDT4, RWDD3, B3GNT5, NAGPA, ICAM1, EIF3H, ACER2,
TMEM160, TPBG, CYS1, UTY, ABCC5, CEBPZOS, WDR82, CEP68, DHX32, SELP, APOL2, ISCA2, PIP4K2C, OSGIN2, CLCN1, ASTE1, PTGR3, KLHL21, PRR18, STAG2, PYHIN1, FN1, PURA, CMPK1, FCRL4,
CES3, DPP8, ZFP42, ADNP2, B3GALNT1, TENT2, RGS1, GPR78, SRSF9, FAM111B, LRG1, ANOS1, TGFBR1, TRAV13-2, PPP1CC, TMCO1, ABHD12B, MICALL2, TRAC, GSDME, HDAC11, NOTCH2, FOXJ1, EXOSC3, OARD1,
LEF1, GSTA2, MRPL9, RBM39, TMEM92, RALGPS1, ELMOD3, TLNRD1, SMIM15, TBP, CHRNA1, CBY2, DCK, UPP1, CASP5, HMBS, LRRC27, PHLDA3, IFT25, DRAXIN, CEACAM4, IGFL4, ZNF607, TANGO6, WSB2,
FHDC1, RXFP4, MAK, ST6GALNAC2, KRTAP5-11, NUCB1, NAIF1, CYP17A1, MAD2L1BP, ERMP1, MLC1, RPP25, DLD, TEX19, LAMTOR2, RGL2, AP3B1, AKAP8, AGPS, NEU3, PDS5A, ANTKMT, CDKAL1, ANGPTL4, C6orf58,
ZC3H10, UBAP2L, KRTAP9-1, ZSWIM5, EFCAB3, UBR7, PLB1, CCDC158, SUPT5H, CASKIN1, WDPCP, NATD1, IFI6, LYVE1, DSTYK, ARHGEF39, PRDM2, GLT6D1, LRP1, RAB44, PARK7, AQP9, NIPA1, DRAP1, NFASC,
TAFAZZIN, PBXIP1, SLC60A1, ZNF677, CFAP206, CFAP418, CCDC142, RTF1, OR1N2, IL27, PEBP4, NPAS1, KRT79, TRDV1, CLNS1A, REM2, ZNF705A, ARHGAP39, DNAAF5, CDK18, TBX1, MUC6, ERGIC3, PYY, ACTR5,
GGCX, KCNJ2, TSPO2, DRC10, SHANK3, STAC3, IMPACT, MALSU1, GRK6, TUBE1, SMC3, SGO2, S1PR2, MFSD6, FAM171A2, HIPK1, NPAS3, HEXD, CNPY3, PPHLN1, CLMP, PROCA1, SLC25A1, NPTX1, PNP,
BUB1B, IKZF3, EIF1, NOG, LIPN, POLD3, EBF1, EPB41L4A, PLEKHA6, DPY19L1, ITPRID2, GRAMD1A, GATD1, NKX3-1, NAV2, REV1, PFDN2, GPA33, H2AC1, ITGA4, NRSN2, ZNF280B, SSB, PCDHA4, BRI3,
MLLT11, HNF4G, KCNB2, C5, ATP5MK, OR2V1, MAP3K14, SCUBE2, SLC5A4, FGFR2, LYRM7, ARMC10, H2AC21, GMNC, SAT1, RABGGTA, CCDC182, AS3MT, MYT1L, LPCAT4, MESP2, ECHDC1, MRPL46, RNF11, MEIS3,
PNPLA6, RABIF, PITPNM3, PSMF1, ARHGAP45, TNFRSF10C, PSME2, LBR, RNF183, DNAJB9, H2AZ2, PHTF2, MMP24, HHIP, RPL23A, SEC31A, CDK13, CDC42EP5, ZNF354A, EPHB3, FGF19, DYNC1I2, GEM, MRPS9, MYO3B,
CORO7-PAM16, ZFP82, GPN2, TMEM230, MEI1, FAM161B, LIG1, GTF3A, ZNF587, CHAT, INPP4B, DRG1, LPXN, TBC1D31, ARHGEF18, YJU2, HNRNPH3, CD5L, HSCB, FBXW5, AACS, LRRC46, ZFYVE21, CYP2B6, GBP3,
PEX6, P2RY13, TAB3, SLC4A1, PPP4R3B, YY1, FEV, PHEX, NDUFAF7, GCAT, SIPA1L1, PRDM11, NDUFS6, UBXN10, AMMECR1L, ZNF117, TMEM94, BCL6B, RPAIN, SALL3, GLDN, SWSAP1, GGPS1, RPGR, TCP11L1,
TSGA10, C1QL4, HSPA5, COL6A1, PPIB, SNX20, ZNF484, GABARAP, XRCC3, BCS1L, RPGRIP1, ZNF43, ART5, ZNF280C, NSF, ZNF275, POGK, ACOT8, PHF24, SPATA6, RNF166, EIF3B, UBE2D4, NSUN2, CES2,
CACNA1F, EDNRA, LRP5, OPA1, INSC, NME8, RPL13A, KIF26B, SHROOM2, BPIFB3, LST1, ARPC5, PDHA2, MMAA, MED30, BTK, PSMD2, STK3, ARAP3, ALG11, CCNP, LRRC47, ITGA5, NUDT16, ZDHHC12,
MAGOH, CATSPER2, NF1, FAM43A, JMJD6, STMN3, TRIM35, LRRC10B, CCDC174, GABBR2, CIMAP1C, RABL3, VRK3, MCM4, ZFP30, USF3, TIGIT, SLC25A26, KIF1C, TBC1D12, PEX39, AATF, ACYP1, SLC9C2, BCL7B,
POLR1G, CD86, SET, BLCAP, LGR5, IGLL1, COPA, HECA, ESPN, RPL10, GNG3, FBXO46, RABGEF1, ODF2L, ZNF254, RBMX, PLEKHM3, CCNB3, TMEM78, NEDD8, LTK, RAB1A, AGTRAP, NOL12, MNDA,
ZC3H13, FPGS, GRM5, SYSRN, ACO2, MRPS30, BASP1, ZNF394, TMEM171, ZNF619, NRG2, KLHL3, RNF141, ARSB, SLC16A5, OMG, DOK1, KCTD18, SLC38A3, SIPA1L3, SORT1, CACNA1D, CFAP157, SLC25A28, CCDC22,
STOM, MAP7D3, KMT5C, LYSMD1, KDM1B, MRPL24, KLHDC8A, GPR160, PIAS1, NAGLU, KCTD2, HSD17B4, FMOD, ECH1, OSBPL6, SLC30A3, NRG1, ARID1A, WFDC3, DGKB, DHX57, MLLT1, COQ10A, SLC34A2, FAM13A,
ZNRF1, LETMD1, TTC39A, ITGA1, HBG2, GCNT2, GCH1, DAPK3, SPRYD3, CEP97, GPRIN3, ARHGEF15, GSTO1, MAP3K7, IMP3, SNX2, ZNF354B, MRM2, SEPTIN5, DNAAF11, TNFRSF18, CYP26B1, ANGPT2, ITLN2, BBLN,
RPS6KA4, EZR, GOSR1, ADCY9, LZTFL1, CXCR5, BLNK, UPP2, LPAR2, ANTXR2, LRRC20, CARD10, ACP5, KLHL40, NRROS, DAB2, ZNF287, LILRA2, NPRL2, CRACDL, ZNF79, SYNE1, BRD3, IL7R, VILL,
DGAT1, SLC29A3, C12orf60, CCDC86, ARHGAP5, GLA, TSSK2, SLC16A4, AMER2, CNNM1, BSN, RALGAPB, UBA5, DUOX1, PRADC1, CALB1, CIMAP3, PPL, KRT10, EXOSC10, MYOM2, TYW1B, BPI, MTRNR2L12, FAM178B,
AQP2, CERS6, RPL32, PHKG2, PPME1, GPR3, PREP, ETNK2, SDSL, SNAPIN, GNAI3, BRPF1, POLR3K, PES1, IL36A, ARPP21, LONRF2, TMOD3, ZNF569, MT1H, MAOA, PCBP1, ZNF764, ELAPOR1, ANKRD16,
RARB, RTL8A, EXOC3L4, ATP6V1E1, USP32, NFATC2IP, LRRC75A, ZNF665, TMEM263, RRP12, MSH4, GNAO1, CLTA, CLCC1, RAD51B, EPPK1, TRPM5, TTC5, INSYN1, SCNN1G, POLR2C, CCDC138, LEMD2, PEX11G, HEATR1,
FUT9, KBTBD4, MORN3, SLC9A4, EEF1AKMT3, ZNF81, BLZF1, KLK12, TMSB4Y, DGKH, ZMIZ2, CALD1, GGT7, HSBP1, DEPDC1B, ZNF296, SEC61G, ZNF736, CACYBP, OFCC1, TSPAN7, WDR7, STARD4, CXXC5, GYG1,
COPS7A, PHLPP2, ZBTB48, OBSCN-AS1, ZSCAN2, EIF3M, COA7, FGF1, GGN, HLA-C, BTBD7, UBE2E1, HAVCR1, SPRY1, HUWE1, TH, AIM2, MZB1, SELENOM, AXIN1, WDR87, PLPPR4, LMBRD2, PRB1, ZNF286B,
TMEM161B, RASIP1, KIF2A, CEMP1, AASDH, GPN1, LYRM1, VPS33A, ZNF692, DISP1, ZBTB21, MBD1, SYNGR3, RFX7, ALKBH5, DUSP8, WT1, NEDD1, IQANK1, ORAI3, SMPD2, ATG14, HOXA11, SCARA3, TRIM47,
GPR45, ZMYND12, DAG1, APC2, TMEM18, TSKU, MRPL49, SLC11A2, TAS2R38, TRIQK, C1QTNF5, SPCS3, TMEM132E, OTUD7A, GATA2, SLC4A8, FAM228B, PPM1J, ARMH2, TINAGL1, DMRTC2, GID8, SMG5, SERPINI2, LOC112694756,
JRK, FUT8, ADA2, PLEKHA8, SNAPC4, ZNF114, RAPGEF5, ICAM3, ZNF558, VAMP4, GNB1, MFRP, DTX2, BLOC1S4, PAN3, OR4M1, TIMCC, HOXC13, NCF4, RORB, NR3C2, FOXA1, TMEM131, UCP2, SKP2,
CNOT11, IDNK, PRRC2B, ADAMTS5, STARD13, LRRC7, LRATD1, KCNMB4, PALM, SLC26A8, DNAL4, NOP53, ELOC, RESF1, C5orf63, ZDHHC1, CTBP2, TFDP1, NOS1AP, OVCH1, IGFLR1, CHST11, PTGER1, PKN1, IQCE,
PLK3, ACSF3, FBXO32, LRP2BP, CERT1, SP110, TLR4, ADSS2, SPATA7, CAMK2N2, NFATC1, TIGD4, NEURL3, MYCN, LMO7, CDK2AP1, ZNF337, WWOX, CBX7, BMERB1, FAM168A, MRPL14, IYD, NME3, NR0B2,
FAXDC2, SFXN5, ORC2, MCTP2, SSPOP, CLIP1, MORC1, PSMD13, ARMCX1, TGM7, ZNF20, FBRSL1, CLIC4, YIPF1, PGA3, PSMD14, PSMA3, RELL1, TP53, CCDC157, GALK1, CCDC51, PRSS50, TUBB4A, ANKRD34B,
UMAD1, OR6K3, PPP1R12A, TMEM74B, IGLV2-8, SULT1A2, ARFIP2, SHISA2, KLLN, XPOT, MECOM, TMEM25, GLIS3, PRSS2, PPFIA1, PLEKHA4, TICAM2, ARL9, NRP1, IL15, IFIT5, CA9, ZNF512, TZMP1, USP25,
SLC16A6, EFCAB12, VPS33B, CD3D, MYBL2, NECAB2, CCT3, MYO6, ATXN2, PTPRF, IGKJ3, EME2, OGFOD1, INHA, BRDT, MAP1LC3B, LHX3, NOL7, ZNF480, RASD1, DHX37, NCS1, CMC1, MFNG, PROK2,
LTV1, RASSF8, C1orf87, MBTD1, BBS1, SYNPR, CTTNBP2NL, KLF12, RPL5, FHL1, MS4A2, TEKTIP1, PCGF1, ZNF773, SENP6, TAF6, LPL, ACCSL, TSPAN10, ESD, CFD, IRF5, OR2I1, N4BP2, IDUA,
COL11A1, PLA2R1, SLC22A23, BRD1, RPL34, ELOVL5, TMEM216, CD74, VPS37B, TAMALIN, SUSD4, YEATS2, HLA-B, KRT71, LRRC1, POLR2M, NDC80, TEDC1, CDK5RAP2, LYRM2, ZIC5, SVIP, GLCE, FBXO43, BCR,
C1GALT1C1L, KRCC1, AHCY, MINAR1, SFXN4, KIF17, OGFOD2, ASTN1, CGB7, TRAJ25, ATG4A, SMAP1, SPATA6L, SKA2, C1QTNF2, OSBPL10, CTSF, PDXP, BET1, MAT1A, GPR156, CPAP, ATAD3A, SPECC1, RIIAD1,
AMN1, CBX3, TYROBP, CTDSPL2, DENND1A, CTXND1, LAT, ACACA, LRRC8C, COPS3, ZNF101, PRSS3, CASTOR1, ESAM, TTC39C, PDGFB, ITPR1, CD302, HPGD, SMIM10L2A, TNFSF13, ALDH2, GPR19, SLC17A6, TOX4,
TMEM61, SIRT3, GMNN, PAX7, CDKN1C, KIF27, CD70, CLIP2, PPRC1, ZNF18, CHMP1B, SH2D4A, TTYH2, EIF4EBP3, CAND1, ALG13, BLK, PTTG1IP, ARPC4-TTLL3, PARP11, KLHL14, ABCA5, SNAI2, TMEFF2, BLVRB,
PRSS51, RNASEH2A, CREBL2, GAD1, MSR1, H1-10, STPG2, BTN3A1, TCL1A, ELOVL4, ARPC1B, HIP1, POLH, IGLV1-47, PYROXD2, MCRIP1, CASP12, FBXL2, IGFBP4, PWP2, RHBDD2, PCYOX1, RETREG3, CELF5, MND1,
SPATA4, CCL23, SLC35H1, ZNF501, CELA2A, LLPH, NUDT9, TOM1L2, OR10A2, EID3, KCNJ3, PVALB, RALA, NPTXR, LSM1, DEPDC5, MED18, MATCAP2, SYNGR2, PLS3, CHLSN, POLR3C, ATP6V0D1, PDCD2L, HIVEP1,
ATP10D, CPXM2, CTF1, MARVELD1, PMPCA, NFYB, HEATR6, UBAC2, COX18, JPH2, CD52, TRIR, TTN, ATXN1L, TRADD, SMCR8, KAT6A, C6orf15, ZFHX4, PLK5, MRFAP1L1, DDX6, AKIRIN2, GABRA4, STRN4,
WDR93, GSKIP, DNAJC18, APC, COX6B1, CYB561, CXCL16, MCAM, FGF4, ZSWIM6, SLC35A2, RET, CDK4, TMEM33, GART, GIMAP6, SORD, RFPL2, MYO1B, GLYATL2, TSR3, TXLNA, CHM, FMN1, PLPPR2,
PRDX3, C7orf25, RETN, SYTL2, EFNB1, ZNF721, MEFV, RNF145, ZKSCAN4, CACHD1, ADPGK, RNF103, MAP2K4, KCNK1, KIFC1, NCOA7, CDC42SE2, ARL6IP4, CNKSR3, FAM216A, SPATA2L, SYNDIG1L, GFRA3, PEAK1, WRN,
PPP1R3E, PDLIM7, NLGN2, IPO4, PEX5L, TINF2, WDR83, IGLV2-33, ACTR3B, SOAT1, SHOX, CIPC, EGFL7, BOLA3, TOMM5, EPHB4, VWC2, ZNF226, HTRA1, H2AC6, WDR1, AKR1E2, FAM47E, ATOSA, HDAC7,
DCTPP1, OSR2, MAVS, DBT, PLA2G12A, SFXN2, OTOF, ONECUT2, EYA2, C2CD2, SFMBT2, FAM149A, PRKACB, CELF6, ENOX1, ZNF487, ECT2, SHLD2, CA5A, EIF4E1B, ANKDD1B, TMEM181, MMP23B, VBP1, TSPOAP1,
COL21A1, KCNJ1, TMEM225B, PIERCE2, GTPBP3, CAMK2N1, LRRC41, PKP4, CENPQ, CADM4, SLC61A1, TBCEL, AIPL1, RTEL1, NOS1, FBLIM1, ALKAL1, ELF4, TULP2, PLCD4, ANAPC1, DIP2A, IRS1, SRR, CCKBR,
HAPLN2, IRAK1, TNRC6A, RCHY1, ZC3H15, TOB1, LRRC9, ZRSR2, FMN2, HIKESHI, GOLGA5, SERPINB5, SUCLA2, TNFSF14, TMEM143, CEP295NL, TUBG1, BLTP3B, SLC50A1, NKX3-2, NAMPT, PTX3, NDEL1, ANGPTL6, PCBP3,
ECEL1, ACADS, ADTRP, LPAR1, IGF1, FGGY, IFITM3, EEIG1, MRPS2, ODF4, SLC16A7, LITAFD, PEAK3, PRSS56, CTHRC1, RBBP5, RARS1, SNAI3, NCOA4, FOXM1, PIN4, PRR36, ALOXE3, FBN1, SMPDL3B,
PROS1, PPP2R5D, ZNF606, H2AJ, RALGAPA1, SLC35E4, BTN2A2, DAGLA, ZNF93, RHOU, CCL14, SMG6, TAGLN3, OR4D1, DIABLO, SASS6, PABPN1L, DDA1, RPE, CLEC14A, YIPF2, PHOX2A, PTS, TRIM6-TRIM34, C3AR1,
TGFBR3L, MLXIP, CELF1, SRD5A1, SRRT, TMEM210, SERBP1, SYCN, RBM41, RBFA, NPHS2, FRMPD4, PTGES, DTNA, TMSB10, MACROD1, BCL2A1, SHISA3, C2CD4A, GIPC3, ZNF37A, URI1, ATP5F1A, OR7G2, EFCAB6,
FAM95C, ELOB, TMEM87A, SRCAP, REEP3, B4GALNT3, C15orf40, TAF1B, GLRA2, NDUFS4, IGKV5-2, GJA3, MPEG1, ZNF583, CYSLTR1, ZNF142, CPA3, NPR3, HCRT, KANSL1L, TTK, RPL18, NPSR1, GOLGA1, SNX4,
ZIC4, TCP1, SLC35D2, LY96, RPS28, PRAME, PLCG1, OR6Q1, ADAM28, PCNT, NKAPD1, EDDM13, GALR2, LTN1, ZNF317, ARHGAP31, IGKV4-1, LINGO4, PLEKHB1, MMP15, FMC1, ACTN3, EHBP1, DNAH9, ADGRV1,
PRR27, CWC25, INTS4, TPH1, SCGN, API5, DIXDC1, RNF187, SCARB1, ZNF302, KYNU, ELAC2, TMEM50A, THAP7, SLC25A46, AR, ZNF823, EIF1AY, TERB2, TTLL12, SLA2, PPIL3, IZUMO1, CPLX4, PRKACG,
MRPL41, TMEM64, CLDND2, GPR137C, SLC30A5, IL3, KIAA0319L, PEX11B, YME1L1, DNAJB6, CSMD1, WDTC1, CCDC7, PRLR, CHMP6, MTARC1, HINT2, EEF1B2, PCDHGC3, DORIP1, COPZ1, TSPAN18, TNFAIP2, TESC, MAML1,
MTIF3, MAPK8IP2, TMUB1, SPAG7, STAT5A, HTR3E, EP400P1, MYH9, YAF2, ZNF581, LIAS, IER3, PDE6D, SPINK8, SIL1, NFKBIA, SLC30A2, SCIMP, FAIM, SBK1, CHUK, KIF21B, PDZRN3, RPS15A, BEND7,
XCR1, CNTN2, C16orf86, ZMYM3, DOP1A, CNOT12, SCARA5, CPEB1, UBXN11, LY6G6E, ZNF470, CALML4, C1orf216, RNF138, SYNGR1, ARHGAP26, UBAC1, QARS1, DOCK11, WDR13, TUB, OAS1, DMAC2, SFTPA1, DOT1L,
FOXK2, GCSH, FAH, STX16, STXBP2, PDC, CSPG5, DQX1, TCERG1, BCORL1, PPP1R1B, UBE2L6, JMJD8, ARMC8, EPG5, HSD17B6, CPD, CD244, MAPT, KRTAP5-5, DMWD, WASHC5, BLOC1S2, RAB25, RPF2,
TEX14, LDB2, SLC25A30, FYN, RFX5, ANKRD26, TDRD9, TAF9B, KPNB1, ZNF574, GADD45B, ABCF1, SYN2, ATOSB, THOC3, CDC25A, CAGE1, ZEB2, TRBV12-3, PLPP2, ABCC3, SLFN5, SCNN1A, NUP37, IGKJ4,
KHDRBS1, CATSPER4, SIX6, SLC25A25, FBXW11, SPATA1, UPK3B, ZBTB26, VPS4B, MED1, YLPM1, SBSN, ZMAT3, MEGF9, EMC3, TPI1, SYNGR4, HRK, TLE1, RNF125, CALM3, OGA, PHACTR1, FAM220A, TRDMT1,
FBXL3, FAM156A, RASGRP4, SYN1, RXRB, ZNF304, PRRG4, MSH2, SPC24, TMEM126B, TUSC3, CDCA7, LAMP5, RPL3L, STXBP1, MAST2, USP17L18, PRKAG2, OSTC, PGAP6, CCN6, HMHB1, FSTL5, NACA2, CRABP1,
HOMEZ, MGAT4D, ZNF710, COL3A1, PPP1R14D, NBAS, ZNF329, VANGL2, ZNF184, CEP164, HBM, STT3B, PNPLA8, UFD1, AHCYL1, TOM1, MLXIPL, RHEB, ZNF691, PSIP1, AXL, KIF1B, DSN1, PPT1, CEP152,
PARP12, TSG101, POLR3E, AKAP5, ZNF831, TMEM59L, SMAD6, FNDC3B, LY6D, BFSP2, YPEL1, SPESP1, WHR1, KCTD13, MBNL3, NDUFV2, THPO, C16orf95, PSMD10, TRGV2, TMEM37, TRIM6, RPL24, GNAS, AMN,
GRIFIN, RASA1, GOLIM4, KRT19, AKAP9, ABCA2, MCCC1, FLAD1, BMP6, PROCR, LDHA, FARP2, SLFN13, BANF2, MON1B, C10orf53, LSM3, SPSB1, CASTOR3P, PRRT4, LSM6, ARHGEF33, PSG4, ZNHIT3, LMO2,
KRTAP9-2, GCA, NRN1L, CLEC16A, TNFRSF6B, HAAO, CYP2A7, LIPM, TLX3, ZBTB3, TCEAL5, SNAP25, PTGFR, MYOF, BFSP1, ZDHHC23, EDEM3, TMEM79, TFB2M, RNASE1, SGSH, MMP27, DPM1, N4BP3, GOLPH3L,
RUSC1, PFKM, EFEMP2, SGPP1, ANKRD13C-DT, ASXL2, POPDC2, OR52E8, HBA1, SOCS3, BRWD3, ING3, ZNF582, CA13, MEPCE, SIPA1, SLC35A3, TDRD7, ALAS2, GLYATL1, M6PR, TMED5, RAB5B, DYNC2LI1, GUCY1B1,
TRPM1, CFAP20, SPATA20, C19orf12, TMEM138, DOLK, EPM2A, RASL12, SLIT2, BACE1, TSEN34, TM9SF2, DKK1, HCAR3, ACTL9, UBE2G2, RPE65, RIPOR3, LILRA1, TBC1D25, KCNJ16, XAB2, FAM229B, SOX2, USH1G,
CLUH, GP5, WTIP, MACC1, ROMO1, MTRR, FTSJ1, EIF2S2, COA3, PACC1, CNGA1, ZNF280A, SERTAD1, DISP3, NMS, KIF6, CD47, HSPBAP1, CHST2, DRC9, MEGF6, TM4SF5, MASP1, TRAJ9, RIOX2,
ALDH6A1, PDLIM1, KPNA4, TLE3, PPP2R3A, SUMO3, BRSK2, TARS1, MRTFB, RAB8B, HACL1, IL2RB, CA8, ACTB, SNX31, NOC4L, CELF3, PPP1R35, BAX, YY1AP1, PSMD3, CDH3, TAX1BP3, SYT2, PNPO,
CSNK2B, PADI2, SLC16A9, OVOL1, KCNC3, TIPE3, ZNF366, PPP1R8, COG4, BMP1, PDCL3, MAP2K5, PCSK7, CRACR2B, SPG7, SF3B3, TANGO2, POU5F2, USP46, UGDH, DDX5, RAB3A, RNF144A, UQCC5, EFHC2,
BTNL9, METTL14, PLLP, KCTD12, MUC13, TNFRSF10B, TENM4, MAD2L2, CAPN12, GAS2, TMEM221, PTPN6, CAMTA2, ENTREP2, GTPBP6, GINS2, RBM4B, LIN7A, RC3H2, SLC26A10P, NEMF, AVIL, TRMT61A, ACAP3, PTPRS,
KLF15, NBL1, SMIM12, MIER3, ATG4D, HESX1, ANKRD53, FCRL2, TNFSF4, ERI2, LRAT, SLC38A12, CCNDBP1, OR12D3, EFL1, NFYA, OBSCN, EBNA1BP2, CT55, SERPINE2, ELFN1, AFF3, PRLH, GCHFR, COLQ,
UBR4, VPS52, RAVER2, CCNG2, TEX22, IGLC1, ACOT7, EIF5A, IL13RA1, CNIH1, EPB41, MCEMP1, MEF2B, S100A1, SZRD1, TAX1BP1, KPNA6, MAGEL2, HSDL1, PPBP, PON3, STEAP2, ARL5B, ATP6V0A2, GPATCH4,
TMPRSS4, PI4KA, KLHL8, NDUFA7, EPOP, LEP, KRT80, CLPB, CASP4, PHF12, PCDHGA1, C1orf167, RPL18A, FBXO22, SAXO5, DCDC2C, RRP1B, MTRF1, ZBTB1, SPIN1, ZNF718, PECR, NFIB, DHCR24, KLHDC9,
GSN, SLC35G1, BIVM-ERCC5, MDFI, TADA3, GDF1, USB1, ATPAF2, CKS2, WDR37, HAGH, CDX2, FAHD2A, ZNF560, EN2, G6PC2, ATXN2L, CLN8, LVRN, RAB3D, PHYH, MLLT10, MIB1, RPL19, PNPT1,
DMRT2, NECTIN1, MMACHC, EDEM2, BICD1, ZNF146, PPA1, PLEKHG5, YIPF6, KRT15, FASTKD1, NUP107, SHROOM3, NRGN, INVS, POMT1, ATP2B2, TUBA1A, EPC2, RERE, CCDC163, UQCC1, IRAG2, ZNF554, FNIP1,
LMBR1, OIP5, DTX3L, RBM19, DFFB, GNG12, RYR1, AMZ1, MARCHF5, HFM1, CAT, MDK, SLC13A1, PFDN5, ADGRG3, RPIA, DCP2, DLGAP4, ZNF541, STOX2, TMEM215, WDR35, SMARCC1, FXYD4, SOX9,
PIWIL1, ENO2, WFDC5, HNRNPUL2-BSCL2, CNGA4, ISM1, NELFA, ZC2HC1B, KCNG3, LRRC4B, TADA1, COA4, SFT2D2, FIRRM, HAUS7, OSBP2, RDH11, LAPTM5, FLI1, UBE3A, CSE1L, SYCP2L, CILP2, KIAA1755, AK7,
MNMIP1, SAXO1, IGHV3-38, TCF19, MICOS10-NBL1, EDRF1, ZNF10, COQ3, NKIRAS2, EHD4, CD14, KIAA1671, CFAP298, GABPB1, UTP23, ALG1L2, SGPP2, SLC31A2, ZSWIM4, ERF, CYBRD1, OLR1, IL32, NADK2, ADRA2A,
UBE2H, SNRPA, HOXB8, MYCBP, ACVR1, HIF3A, CCDC15, CARD17P, STX1B, GTF2H1, SLC25A12, NOM1, RANBP6, SHLD3, PPP5D1P, LYLDT1, OR6X1, PPP2R1B, TTC8, SMIM36, HUS1, OSBPL8, TMEM107, MSH5, MYRFL,
MMP7, CCL25, APOLD1, NOC2L, MTERF1, SPATA3, SLC12A2, VRK2, FGL1, LMAN1, PCDHAC2, SLF2, FOXI1, SCG2, GREB1, MAP4K4, KAT14, HAT1, LACTB, SCGB1D2, CRY1, SLC35B1, ZNRF3, LURAP1, RPS20,
SLC44A4, SCAF11, SOHLH2, IRF1, FAM174A, TINCR, AMPD1, TRIM21, MAB21L2, BAG1, ATAD1, LSM2, TKT, PRPS1, PLXDC1, VSIG1, FOXA2, FAM20A, SLC26A9, ATP7A, KRTAP4-5, VSIG10, GLS, SPC25, MEIKIN,
GALNT7, KIF3C, PDK3, TCF3, ZNF763, UBE2F-SCLY, RND1, IDH1, PMP22, PF4, DMXL2, CGRRF1, KLHL32, CENPO, TSHZ3, SV2B, TRNT1, HBE1, TIMM8A, MEA1, PROC, DTNBP1, GAK, LOXHD1, FBXO16,
AHI1, B3GALT4, WNK3, ZNF586, PCDH12, PSG8, EPB41L3, STK24, UBL3, LGALS9C, C2orf69, SEMA6A, PPY, AIP, DAZL, NGRN, SLC51A, CFAP53, PRX, ASAH2, CCDC6, MRPL53, KIF11, MZF1, MT-ATP6,
NDC1, IL1A, OR6C68, ZNF519, BLMH, LZTS3, CA10, SDK2, RPA2, CROCC, CNEP1R1, TRAJ21, ASNS, HDLBP, IL36B, TRA2B, SPMIP7, POLN, WDR12, RPRD2, LMO4, THG1L, ADAM7, P4HB, DDX18,
PABPC4L, PPP1R13L, DDX55, ENOPH1, HELLS, IDH3A, OR6A2, WNT6, BCKDHB, MIER2, FIZ1, EIF1AD, FBLN5, SULT1A1, CHST3, DLX6, HIF1A, TMEM179, TMEM116, ATP5IF1, FANCD2OS, LMX1B, HNRNPUL1, COG3, ZNF91
